# ECC10

Organism: Homo sapiens
Source: Harmonizome dataset COSMIC Cell Line Gene CNV Profiles
Set type: cell line
Association: gene-cell line associations by copy number variation of gene across cell lines
Measurement: copy number variation by microarray

A immortal human stomach-derived cell line cell that has the characteristics: Small cell gastrointestinal carcinoma with c-myc overexpression. Cell growth is slow. (Cell Line Ontology, CLO_0050796)

High copy number (9):
SPEF2, IL7R, CAPSL, RANBP3L, UGT3A2, UGT3A1, SKP2, MIR580, LMBRD2

Low copy number (2):
- ACOT1 (acyl-CoA thioesterase 1)
- CCSER1 (coiled-coil serine rich protein 1)
